# BLOC-2 complex binding

Organism: Macaca mulatta
Source: Gene Ontology annotations
Aspect: molecular function
Evidence codes: IEA electronic annotation

Binding to a BLOC-2 complex, a protein complex required for the biogenesis of specialized organelles of the endosomal-lysosomal system, such as melanosomes and platelet dense granules.

Genes annotated directly (1):
- RAB38 (RAB38, member RAS oncogene family): enables, IEA

Identifier: GO:0036461
Parent terms: is a protein-containing complex binding
